Organism: Homo sapiens
Source: Alliance of Genome Resources disease annotations
Evidence codes: IAGP association of genotype and phenotype

Associated genes (1):
- ATOH1 (atonal bHLH transcription factor 1): implicated, IAGP

Disease: autosomal dominant nonsyndromic deafness 89
An autosomal dominant nonsyndromic deafness that has material basis in heterozygous mutation in the ATOH1 gene on chromosome 4q22.
Identifier: DOID:0070612
Synonyms: ATOH1-RELATED CONDITION; Deafness, autosomal dominant 89; DFNA89; HEARING LOSS, AUTOSOMAL DOMINANT 89
Parent terms: is a autosomal dominant nonsyndromic deafness
